Organism: Homo sapiens
Source: Enrichr library Rummagene signatures
Set type: gene sets mined from supplementary tables of open-access papers
Resource: https://rummagene.com/

Labelled up (963):
A4GALT, ABCA7, ABCC6, ABCC9, ABHD1, ABHD8, ABTB1, ACAP1, ACP4, ACTN2, ACVR1C, ADAD2, ADGRB1, ADGRV1, ADHFE1, ADM, ADM2, ADORA1, ADSS1, AGBL4, AGMO, AK4, AK4P3, AK8, ALDH1L1,
ALDH3B2, ALK, ALKBH5, ALKBH7, ALOXE3, AMDHD1, AMN, ANGPTL4, ANKDD1B, ANKRD33, ANKRD37, ANKRD9, ANKZF1, ANO7, ANXA13, AOC1, APBA2, APH1B, APLN, APOA1, APOBR, APOC1, APOE, AQP4, AQP5,
AQP6, AQP7, AQP7B, AQP7P3, ARC, ARHGAP15, ARHGAP25, ARHGAP4, ARHGAP45, ARHGEF37, ARHGEF39, ARID3A, ARID5A, ARL14EPL, ARL2, ARNT2, ART3, ARTN, ASB2, ASIC4, ASPHD2, ATF3, ATOH1, ATP2B3, ATP5MG,
ATP5MGL, AURKC, AZIN2, B3GNT6, B4GALNT3, BARHL1, BARX1, BBC3, BCKDHA, BEND4, BEST1, BEX4, BHLHE40, BHLHE41, BICDL2, BLOC1S1, BNIP3, BNIP3L, BOK, BRSK2, BTBD18, BTG1, C1QL1, C2CD4C, CA11,
CA12, CA2, CA5A, CABP1, CABP7, CACNA1D, CALB2, CALY, CAMP, CAMSAP3, CASP14, CATSPER1, CBLC, CCDC107, CCDC159, CCDC169-SOHLH2, CCDC172, CCDC184, CCDC190, CCDC200, CCDC28B, CCDC33, CCK, CCL28, CCN4,
CCN5, CD1D, CD247, CD37, CD4, CD70, CD72, CDH23, CDHR5, CDK18, CDKN1A, CEBPA, CEBPE, CECR2, CFAP46, CFAP70, CFAP77, CFAP90, CFD, CFI, CGB1, CGB2, CGB3, CGB5, CGB7,
CGB8, CHAC1, CHIA, CHRDL1, CHRM4, CHRNA4, CHRNB1, CHRND, CIART, CIB2, CKB, CKMT1A, CKMT1B, CLDN5, CLIC3, CMKLR1, CNBD1, CNFN, CNGA1, CNIH2, CNOT8, COL22A1, COL26A1, COXFA4L2, CPLX2,
CPXM1, CRABP2, CRACR2B, CRB2, CRB3, CSF1R, CSNK2B, CSRP2, CSRP3, CTSW, CXCR4, CXXC5, CYBA, CYP17A1, CYS1, CYSRT1, DBP, DCDC2, DDC, DDIT4, DDT, DDTL, DEGS2, DGCR6, DGCR6L,
DHRS13, DHRS3, DIPK2B, DKKL1, DLEC1, DLEU7, DLL1, DLL4, DMBX1, DMKN, DMTN, DNAAF11, DNAAF3, DNAH12, DNAJB13, DNAJB2, DNAJB7, DNAJC28, DPM3, DPP10, DUSP9, DUXB, EDN2, EEF1AKMT4, EFNA1,
EFNA2, EFNA4, EGLN1, EID2B, ELANE, ELF3, EMILIN3, ENDOG, ENO2, EPHB3, EPOR, ERFL, ERRFI1, ESR2, EVA1B, EXOC3L1, F12, FABP3, FABP6, FAM110C, FAM13A, FAM162A, FAM171A2, FAM186A, FAM20A,
FAM3B, FAM89B, FAM90A1, FAM90A10, FAM90A12, FAM90A13, FAM90A14, FAM90A15, FAM90A16, FAM90A17, FAM90A18, FAM90A19, FAM90A20, FAM90A22, FAM90A23, FAM90A24, FAM90A26, FAM90A27P, FAM90A2P, FAM90A5, FAM90A7, FAM90A8, FAM90A9, FANK1, FAXDC2,
FBXL15, FBXL22, FBXO2, FBXO44, FEZF1, FGD5, FGF11, FGF7, FGGY, FIBCD1, FNDC8, FOLH1, FOLH1B, FOLR1, FOLR2, FOLR3, FOS, FOXA3, FOXD1, FOXE3, FOXP3, FOXS1, FRAT1, FRG2, FRG2B,
FRG2C, FSTL5, FZD8, GABRA1, GABRB1, GABRG1, GAL3ST1, GALNT18, GALNT4, GALNT5, GAP43, GAS2L2, GATA5, GCHFR, GCM1, GCSAM, GDF15, GDF9, GDPD1, GFI1, GFRA3, GGN, GJB2, GJD4, GLRX,
GLS2, GNAT3, GOLGA7B, GPC3, GPC6, GPI, GPR162, GPR37L1, GPR61, GPRC5C, GPRIN2, GPSM3, GPT2, GPX7, GRAP, GRAPL, GRB10, GREP1, GRIP2, GSTM1, GSTM5, GTF2IRD2, GTF2IRD2B, GUK1, H2AC20,
H2AJ, H3C13, H3C14, H3C15, HAGH, HAO1, HAPLN2, HBA1, HBA2, HCAR2, HCAR3, HCLS1, HCST, HES7, HEY1, HHLA1, HILPDA, HIPK4, HK2, HLA-DQB1, HLA-DQB2, HMOX1, HOOK2, HOXA5, HOXD10,
HOXD11, HPCA, HPCAL4, HR, HSD17B8, IER3, IFI27, IFI27L1, IFI27L2, IFITM1, IFITM10, IFITM3, IFNA1, IFNA10, IFNA13, IFNA14, IFNA16, IFNA17, IFNA2, IFNA21, IFNA4, IFNA5, IFNA6, IFNA7, IFNA8,
IGFBP3, IGFBP6, IGFLR1, IL10RA, IL2RG, IMP3, INAFM1, ING2, ING4, INHBE, INKA1, INSIG2, IRF7, ISG20, ISLR, ITGA2B, ITGAM, ITGAX, ITGB2, ITM2A, IZUMO4, JAM2, JCHAIN, JUNB, JUND,
KBTBD11, KCNB1, KCNE3, KCNH2, KCNJ4, KCNJ6, KCNK6, KCNK7, KCNMB4, KCNT1, KCTD11, KCTD4, KDM3A, KDM4B, KDM6B, KDM7A, KIAA2013, KIR2DL1, KIR2DL2, KIR2DL3, KIR2DL4, KIR2DL5A, KIR2DL5B, KIR2DP1, KIR2DS1,
KIR2DS2, KIR2DS3, KIR2DS4, KIR2DS5, KIR3DL1, KIR3DL2, KIR3DL3, KIR3DP1, KIR3DS1, KLF15, KLHDC1, KLHL24, KLHL32, KNDC1, KREMEN2, KRT16, KRT19, KRT4, KRTAP9-2, KRTAP9-3, KRTAP9-4, KRTAP9-6, KRTAP9-7, KRTAP9-8, KRTAP9-9,
LAMTOR4, LCK, LCT, LDB3, LDHAL6A, LDHAL6B, LGI3, LHB, LIN7B, LIPC, LOXHD1, LPAR2, LRP2, LRRC56, LRRC71, LRRC73, LRRC75A, LTF, LY6G6C, LZTS2, MAB21L3, MAEL, MAFF, MAGEA1, MAGEA10,
MAGEA11, MAGEA12, MAGEA2, MAGEA2B, MAGEA3, MAGEA4, MAGEA6, MAGEA8, MAGEA9, MAGEA9B, MAP1LC3A, MARCHF9, MATN1, MCMDC2, MCRIP2, MEIOB, MESP1, MESP2, METRN, METTL26, MFSD2A, MIEF2, MILR1, MIOX, MKNK2,
MKRN2OS, MLC1, MMEL1, MMP7, MMP9, MMRN1, MNMIP1, MNX1, MOB3A, MOCS1, MOGAT1, MPP2, MRPL23, MS4A4A, MS4A4E, MT1X, MT2A, MTNR1A, MUC1, MXI1, MYCL, MYCLP1, MYH13, MYH8, MYL7,
MYO7B, MYOZ3, NAALAD2, NACAD, NAGS, NANOS3, NAPSA, NARF, NCKAP1L, NCKIPSD, NDNF, NDUFA11, NECTIN4, NEFL, NFATC1, NFIL3, NHLRC4, NHSL2, NIM1K, NINJ1, NKX1-2, NKX2-8, NKX6-2, NMB, NME1-NME2,
NME2, NME2P1, NME3, NMRK1, NOG, NOL3, NOTUM, NOX1, NPAS1, NPM2, NR2E1, NR5A1, NRK, NTF3, NUDT18, NUDT8, NUPR1, NXF3, NXPE2, NXPH3, NXPH4, NYAP1, OCEL1, OPN1SW, OR2B6,
OR2H2, OR52N4, OR8D4, OTUB2, OVOL1, P4HA1, P4HA2, PALM, PANX3, PAX8, PBXIP1, PCDHA2, PCP4L1, PCSK5, PDE4C, PDGFB, PDK1, PDK3, PDLIM4, PDZD4, PDZD7, PDZK1IP1, PDZRN3, PEAR1, PEDS1,
PEDS1-UBE2V1, PENK, PER1, PERM1, PEX11A, PEX5L, PF4, PF4V1, PFKL, PGF, PGK1, PGM1, PHACTR1, PHF21A, PHKG1, PHYHIP, PIGR, PIK3IP1, PIPOX, PITX3, PKD1L3, PKD2L1, PKLR, PLA2G4D, PLA2G6,
PLA2G7, PLEKHD1, PLG, PLIN2, PLIN4, PLIN5, PLOD2, PLPPR1, PLPPR3, PLXDC1, PNKD, PNMA2, PNMT, PNPLA1, PNRC1, POC1B-GALNT4, POFUT4, POU2AF1, POU5F1, POU5F1B, PPFIA3, PPL, PPM1J, PPP1R14C, PPP1R36,
PPP1R3B, PPP1R3C, PPP2R5B, PRDM16, PRDX2, PRR7, PRRT1, PRSS56, PRTN3, PSD, PSMB9, PTAFR, PTGDR2, PTGS1, PTPRH, PTPRN, PYCARD, QRFP, RAB11FIP4, RAB13, RAB20, RAB33A, RAB3A, RAB40C, RABAC1,
RAC3, RARRES2, RASGRP4, RASSF7, RAX, REN, RERGL, RGS14, RGS9BP, RHCE, RHD, RIMBP2, RIPOR3, RIPPLY2, RIPPLY3, RLN1, RLN2, RNF122, RNF151, RNF183, RNF208, RNF32, RORA, RPE, RPEL1,
RRAGD, RSPH14, RTL3, RTN2, RTN4RL1, RXFP4, S100A13, S100A4, S100A5, S100A7, S100A7A, S100A7P3, S1PR2, SACK1F, SAMTOR, SAP30, SAXO1, SBK2, SCAND1, SCARF1, SCGB3A1, SCUBE2, SDHAF1, SEC14L2, SEC61G,
SECTM1, SELENBP1, SELENOM, SEPTIN4, SERGEF, SERPINA1, SERPINB3, SERPINB4, SERPINF2, SERTAD1, SESN2, SFXN3, SGCG, SH2B2, SH2D7, SHD, SHF, SHISA4, SHISA8, SHROOM2, SIGLEC1, SIGLEC24P, SIGLECL1, SIVA1, SLC15A3,
SLC16A3, SLC1A1, SLC23A1, SLC27A5, SLC28A1, SLC2A1, SLC2A14, SLC2A2, SLC2A3, SLC2A5, SLC30A10, SLC35D3, SLC45A1, SLC4A3, SLC52A3, SLC67A1, SLC6A16, SLC6A20, SLC6A3, SLC7A9, SLC8A2, SLCO4A1, SLFN12, SLFN12L, SLITRK6,
SLN, SLPI, SMIM36, SMIM45, SNAI3, SNAP91, SNCG, SNX33, SOAT2, SOHLH2, SOWAHD, SOX15, SPACDR, SPAG4, SPEF1, SPEM1, SPIB, SPINK2, SPINK4, SPTBN4, SPTLC3, SRMS, SRPX2, SRRM3, ST8SIA5,
STAB1, STAC2, STARD10, STC2, STMN4, SULT1A1, SULT1A2, SULT1A3, SULT1A4, SYCE3, SYCP2L, SYN1, SYNGR3, SYNGR4, SYT17, SYT6, SYT7, TAT, TBR1, TCEA3, TCF24, TENT5C, TERB1, TESC, TESK2,
TGFA, TGFBR3L, THNSL2, TIE1, TLE6, TLR1, TM4SF5, TM6SF2, TMC8, TMED7, TMED7-TICAM2, TMEM102, TMEM107, TMEM121, TMEM125, TMEM132B, TMEM139, TMEM145, TMEM160, TMEM220, TMEM238, TMEM256, TMEM45A, TMEM74B, TMEM86A,
TMEM86B, TMEM91, TMEM95, TMPRSS11B, TNFRSF10A, TNFRSF10B, TNFRSF10C, TNFRSF10D, TNFSF18, TNIP1, TNK1, TNNT1, TNR, TPGS1, TPPP3, TPSAB1, TPSB2, TRADD, TRAPPC5, TREM1, TRIM60, TSC22D3, TSPAN1, TSTD1, TTBK1,
TTC24, TTLL13, TTYH3, TUBA1A, TUBAL3, TUBB1, TUBB2B, TULP2, TXLNB, UBASH3A, UCN, UGT2B10, UGT2B11, UGT2B15, UGT2B17, UGT2B28, UGT2B4, UGT2B7, ULBP1, ULBP2, ULBP3, ULK1, UPK1A, UPK3BL1, UPRT,
USP44, VAMP5, VAMP8, VCAN, VEGFA, VILL, VIPR2, VKORC1, VLDLR, VPS37D, VSIG8, VSX2, VWA5B2, VWC2, WDR38, WDR45, WDR54, WEE2, WFDC2, WFDC3, WFIKKN1, WNK3, WNT1, WNT10A, XYLT1,
YPEL4, YPEL5, ZBTB42, ZFP2, ZFP42, ZMYND15, ZNF524, ZNF653, ZP1, ZSCAN5A, ZSCAN5B, ZSCAN5C, ZSCAN5DP

Set: PMC8544821-DataSheet 11.xlsx-Mg Up-regulated 918-Geneid
Study: PMC8544821
